Gene set: PAC1
Species: Saccharomyces cerevisiae
Database: YeastEnrichr library PPI Hubs BioGRID 2018
Set type: interaction partners of the named gene

Genes (65):
AME1, ARC40, BIK1, CCDC120, CCR4, CHM7, CTF19, DAD2, DAD4, DHH1, DIA4, DYN1, ECM11, END3, FMP27, GIM4, GIS2, GTB1, HMS2, ISW1, KEL1, KIN3, LAM4, MCM6, MID2,
MPT5, MRP8, MTUS2, MUM2, NAB2, NDL1, NFI1, NIS1, NNF1, NNF2, NSE5, NST1, NUF2, PAC1, PKC1, RLF2, RPN5, RPT5, SMT3, SNF1, SPC25, SRL2, SSB2, SSD1, STU2,
STV1, SWC3, TUB1, UBC9, UBI4, UBP2, ULS1, VAB2, VPS20, VPS60, WHI3, WSS1, YAP1, YEL023C, YKE2
